Gene list: PE/CA-PJ15
Species: Homo sapiens
Database: Enrichr library DepMap WG CRISPR Screens Broad CellLines 2019
Set type: genes whose CRISPR knockout reduces the fitness of a cancer cell line
Resource: https://depmap.org/

Genes (437):
SUDS3, ITGA3, EGFL7, PPP2R2A, METTL23, H2AC14, EIF3J, SARDH, QRICH1, FOXN4, NDUFB3, SHARPIN, POLE3, NPM3, CSH2, DPP7, PAXX, NISCH, SLC2A1, EXT2, MGAT1, KRTAP19-3, WDR83, ILK, PPP6R3,
TP63, SMARCA4, UXS1, PAICS, IPPK, TRAF2, FRG1, RPRD2, SGPP1, VPS4A, RFK, DPH7, GGNBP2, MEN1, GAS1, SOX10, ZC3H10, TFAP4, TRIP13, TRIM28, UGT2B11, NUTM2G, NDUFAF7, C11orf68, CHTOP,
SPG21, H3C8, HAPLN2, PSRC1, LCMT1, POTEI, SMARCC1, GSTM4, USP19, YPEL1, TFG, ACTR5, FSCN2, SOCS3, MRGPRD, H2BC21, TM2D2, CCDC144NL, CTC1, STT3B, C19orf25, CCDC12, GOLGA6D, XYLT2, C3orf38,
PSMF1, MRPL48, UGP2, DPPA5, CTSF, FBP2, PTTG1, MSL1, OR4N2, PHF2, STRA13, TM7SF2, ABCA2, RPIA, REXO2, FDX2, TIPARP, LSM10, CCNC, SHC1, STRN3, HCRTR1, AZIN1, XPOT, TBC1D28,
LCN15, IDNK, SNRPA, VPS36, TECR, H1-3, LCN8, SLC25A22, PI4KB, LCN10, ATG2A, NPDC1, DPF2, ALG8, H2BC15, MRPL24, SCAF4, PRP4K, RNF123, SNRPB2, GRK2, RFC1, KPNA6, MCRS1, LHX3,
DNAJB6, TOMM70, NAA40, ZNF510, STXBP3, HSPA1B, TRIR, FMO1, ATP6V0E1, IGSF3, FADD, SLBP, USP17L5, TRIM49C, MARK2, VCPIP1, ADAT3, EFR3A, C8G, SPTSSA, TM2D3, SMARCA5, CASC3, LIN54, PEX1,
SOHLH1, TAF12, BRMS1, CYB5R4, H2BC10, OR5L2, HK2, DDN, ZNF506, ZNRD2, PYGM, OGN, WASHC4, SETX, ENTR1, OSBP, POLG, CARNS1, C8orf33, ZDHHC24, TWF1, PIK3CA, PICALM, SLC71A2, NXT1,
ASPM, EHMT1, HERC2, ACD, EPB42, TEAD1, HRAS, RHOA, SOX15, PRODH, KREMEN2, ACTR3, CHKA, KLF7, DLST, FBP1, FANCC, DIPK1B, CDK2AP2, COP1, GTSE1, RPL26L1, AKR7A3, ARID1A, METTL5,
H2BC12, ACTG1, TRMT61A, CTU1, CIT, CCDC51, DGCR8, PSMD9, MUS81, KNTC1, ARRDC1, ERBB2, FAM89B, EGLN2, H3C11, ABRAXAS1, ZNF658, ROR2, ARPC2, DET1, BBS1, FLII, LCN6, ENTPD2, OGDH,
MYO1B, MYT1L, CCS, PIGH, DNAJA1, LTBP3, AUH, SERINC4, STN1, SYNPO2L, HTT, SETD5, SLC25A1, ACOT12, FSAF1, ADAR, RRAGA, CIMIP2A, ATP5PB, RAB35, GGT1, MIDN, CENPP, TESMIN, PGPEP1,
TIGD1, CKS2, TULP1, EXT1, H4C12, CYB5B, DOLPP1, AJM1, DCPS, MRPL23, TPTE2, RFFL, ZNF789, RHPN1, FAM120A2P, TEAD3, POC1A, MAD2L1BP, UBE2K, NSMCE4A, TMEM165, AGPAT2, DHX29, TIMM17A, PDCD6IP,
RPUSD4, GOLGA8N, TOR4A, PRAMEF5, GNG3, STT3A, GART, PKN2, RSAD1, PACS1, UCHL5, RBM4, CEP135, MAP3K11, BBLN, RHEB, NXNL2, OR8A1, CNIH2, ATP6V0D1, RAB7A, CDC42SE1, IRS2, AMBRA1, MED24,
SRM, MRPL46, ABT1, TIPRL, SAPCD2, KDSR, RELA, SLC35B2, HCFC1R1, KIF22, MT2A, BCAN, TMEM127, STX4, IPO5, UBE3D, ATP5F1A, ATG9A, IRF2BP2, DNAJC13, ANKRD11, EHBP1L1, LMAN2, NDUFB9, TRNP1,
SLC25A19, MRPL51, INO80B, MAEA, ZC3H11A, TRMT10C, WWTR1, H1-4, OST4, CLIC3, ZNF169, GPR61, GOLGA6L6, CAPRIN1, ELL3, ELP4, DLGAP5, FIS1, PLEC, WASHC5, ARHGAP1, ARF1, COG7, MRPL47, IGHMBP2,
LAMTOR1, RASGRP2, GFPT1, MRPL22, HSPA13, ATP5PF, GOLGA6L10, KLHL12, EEF1D, SLC35A1, MAN1B1, COG6, GANAB, LIAS, ATXN10, MRM2, INTS12, ALDH3B2, SLC22A25, ASF1B, CERS2, MGA, ARSA, OBP2A, FIBP,
UBE4B, BRD8, BRAT1, BIRC6, H2AC7, KCNK4, TUBB4B, ARL10, CTNND1, IREB2, LRRC1, SYT12, RXRA, INPP5E, MAP4K2, ACTA1, H2BC3, TP53, DIAPH3, UGCG, CEP55, ARHGEF7, KHDRBS1, RBM5, UPF3A,
ARF6, H2BC18, MTX2, IHO1, SNX32, WDR83OS, IER3IP1, AMD1, BHLHA15, CD2BP2, STAMBP, FOSL1, GPAT2, SYT15, RBM15, CEP97, CKAP2L, RNF224, SSNA1, CDH15, PCNX3, SREBF1, NDUFS8, SAP130, LRCH4,
VPS54, TMEM141, PHF23, IDH3A, S100A11, PABIR1, CPT1A, NSMF, GAL, UAP1L1, PSAT1, TLCD1
